microtubule-based movement
Nakaseomyces glabratus CBS 138, Gene Ontology annotations

A microtubule-based process that results in the movement of organelles, other microtubules, or other cellular components. Examples include motor-driven movement along microtubules and movement driven by polymerization or depolymerization of microtubules.

Identifier: GO:0007018
Parent terms: is a microtubule-based process
Child terms with annotated genes: transport along microtubule (5); establishment of mitochondrion localization, microtubule-mediated (1); microtubule sliding (2); chromosome movement towards spindle pole (4); microtubule polymerization based movement (3)
Aspect: biological process
Evidence codes: IEA electronic annotation

Genes annotated directly: acts upstream of or within, IEA (4):
CAGL0I07029g, CAGL0B03641g, CAGL0K08294g, CAGL0L05104g

Further genes annotated to more specific terms (11):
- CAGL0B02497g
- CAGL0D02684g
- CAGL0D05808g
- CAGL0H09438g
- CAGL0I02464g
- CAGL0J11638g
- CAGL0M02189g
- CAGL0M07898g
- KAR3 (Kar3p)
- TUB2 (beta-tubulin)
- VIK1 (Vik1p)
